# Chd3

Organism: Mus musculus
Source: miEAA, miRTarBase mature

microRNAs (6):
- mmu-miR-211-5p
- mmu-miR-190a-5p
- mmu-miR-7b-5p
- mmu-miR-204-5p
- mmu-miR-15a-5p
- mmu-let-7b-5p
